craniosynostosis 1
Caenorhabditis elegans, Alliance of Genome Resources disease annotations

A craniosynostosis that has material basis in heterozygous mutation in the TWIST1 gene on chromosome 7p21.

Identifier: DOID:0061010
Synonyms: craniosynostosis type 1; CRS1; TWIST1-related craniosynostosis
Parent terms: is a autosomal dominant disease; is a craniosynostosis
Evidence codes: IEA electronic annotation

Associated genes (1):
- hlh-8 (Twist-related protein): implicated via orthology, IEA based on TWIST1 (Hsa)
